# Purkinje myocyte to ventricular cardiac muscle cell signaling

Organism: Bos taurus
Source: Gene Ontology annotations
Aspect: biological process
Evidence codes: IEA electronic annotation

Any process that mediates the transfer of information from a Purkinje myocyte to a ventricular cardiac muscle cell.

Genes annotated directly (1):
- RYR2 (ryanodine receptor 2): involved in, IEA

Further genes annotated to more specific terms (2):
- TRPM4 (transient receptor potential cation channel subfamily M member 4)
- SCN5A (sodium voltage-gated channel alpha subunit 5)

Identifier: GO:0086029
Synonyms: Purkinje myocyte to ventricular cardiac muscle cell signalling
Parent terms: is a cell-cell signaling; is a Purkinje myocyte to ventricular cardiac muscle cell communication
Child terms with annotated genes: Purkinje myocyte action potential (2)
